# regulation of T cell migration

Organism: Canis lupus familiaris
Source: Gene Ontology annotations
Aspect: biological process
Evidence codes: IEA electronic annotation

Any process that modulates the frequency, rate or extent of T cell migration.

Genes annotated directly (2):
- SPN (sialophorin): involved in, IEA
- GPR15LG (G protein-coupled receptor 15 ligand): involved in, IEA

Further genes annotated to more specific terms (21):
ASCL2, DOCK8, CXCL13, STK39, TNFRSF14, LRCH1, ABL1, CXCL10, RHOA, OXSR1, PYCARD, WNT5A, FADD, AIF1, P4HB, AIRE, CCR2, CD69, IL27RA, ADAM10, WNK1

Identifier: GO:2000404
Synonyms: regulation of T lymphocyte migration; regulation of T-cell migration; regulation of T-lymphocyte migration
Parent terms: is a regulation of lymphocyte migration
Regulates: regulates T cell migration
Child terms with annotated genes: regulation of T cell chemotaxis (8); negative regulation of T cell migration (3); positive regulation of T cell migration (16); regulation of T cell extravasation (3); regulation of thymocyte migration (2)
